growth cone filopodium
Mus musculus, Gene Ontology annotations

A thin, stiff protrusion extended by the leading edge of an axonal or dendritic growth cone.

Identifier: GO:1990812
Parent terms: is a filopodium; is a neuron projection; part of growth cone
Aspect: cellular component
Evidence codes: IDA direct assay; ISO sequence orthology

Genes annotated directly (4):
- Apbb1 (amyloid beta precursor protein binding family B member 1): located in, ISO
- App (amyloid beta precursor protein): located in, ISO
- Fmr1 (fragile X messenger ribonucleoprotein 1): located in, IDA PMID:16631377
- Itga3 (integrin alpha 3): located in, ISO
